adult abdominal sensillum
Drosophila melanogaster, FlyBase phenotype annotations (phenotypic class, or the anatomical structure affected)

Sensillum of the adult abdomen.

Identifier: FBbt:00004461
Parent terms: is a adult sensillum; part of adult abdomen
Child terms with annotated genes: female terminalia sensillum (9); male terminalia sensillum (6); adult abdominal mechanosensory chaeta (21)

Genes whose perturbation gives this phenotype (9):
- Abd-B (Abdominal B): Abd-B<iab-6.4> PMID:21203501; Abd-B<iab-6.1> PMID:21203501; Abd-B<iab-5.6.CI> (ectopic, male limited) PMID:21203501
- br (broad): br<BRcore.TNT.Q1.Z1.hs> (heat sensitive) PMID:11959833
- H (Hairless): H<P1>
- insv (insensitive): insv<23I> PMID:21765394; insv<23B> PMID:21765394
- Myb (Myb oncogene-like): Myb<1> PMID:8943042
- neb (nebbish): neb<24-O> PMID:9230081
- pyd (polychaetoid): pyd<66>
- tara (taranis): tara<EP3463> (ectopic) PMID:11861561
- y (yellow): y<vs5> PMID:9738883; y<vs1> PMID:9738883; y<mws1> PMID:9738883; 10 more

Further genes annotated to more specific terms (30):
aos, smo, Met, meru, Doa, in, sm, en, dpp, Sxl, dac, sim, Dsp1, mod(mdg4), wg, bi, Q, Pka-C1, sc, fs(2)43Ei, mwh, pan, fy, sx, Axn,
Dlish, tant, frtz, CTCF, hh
